Regulon: TF3A binding targets
Species: Arabidopsis thaliana
Database: Plant Cistrome DAP-seq (O'Malley et al. 2016)
Family: C2H2
GEO sample: GSM1925255
Assay: DAP-seq on native, methylated leaf genomic DNA
Peaks: 1076
Target rule: peak summit from 1,000 bp upstream to 200 bp downstream of the gene start

Genes with a peak near their start (270):
AT3G25099, AT4G26880, AT3G19080, AT5G29044, AT5G11930, IAR4, AT5G57391, AT5G45660, AT5G53920, AT3G23450, CYSA, AT4G28310, FH19, HB25, KAK, AT5G28465, RPM1, CPD, AT4G38490, NRPB7, AT2G47360, AT5G27889, AT5G19800, IAA7, OBP4,
ERF3, AT2G45340, AT4G39865, AT5G01175, AT3G20885, AT3G18530, AT1G64561, PERK7, AT2G31010, RAP2.11, AT5G41430, AT5G67090, ATP-PRT1, TRFL7, PIRL1, RPL4, AT3G23750, AT4G24805, AT1G29960, GT18, NEK3, AGP7, AT2G24320, SUVH5, B160,
AT5G11990, AT2G30090, CAX11, CYSC1, AT5G44574, CPL5, ACC1, AT1G60670, RL3, TLP4, RBP31, AT1G10330, SK12, NARA5, AT5G65615, AT1G67875, AT5G40500, AT5G27890, AT4G12280, CNGC18, AT1G02710, AT3G44784, AT2G13440, AT2G22088, AHL22,
AT3G42310, AT1G09880, AT3G28200, AT3G02645, EMB2453, ELF7, JAL22, AT5G48500, AT1G10320, ADF8, AT2G44940, ULP1B, AT3G06200, AT1G51310, AT1G67280, AT3G52550, AT4G39610, AT3G15010, RECQ4A, CRK3, AT3G63445, AT1G48100, SPK1, AT5G09760, AT5G02680,
RBL6, AT3G02060, DDB1A, AT3G27845, AT2G07687, AT2G01023, AT3G05990, CCC1, AT2G40860, LBD1, RMI1, AT1G11684, AT4G00350, AT5G42655, SGR9, SPA1, EXPA2, AT5G46840, ADS1, AT4G08550, AT3G58830, AT1G48770, AT2G14110, AT1G52170, AT2G06420,
AT4G26620, AT1G53640, AT3G23700, AT5G41440, RECQ4B, RLP51, ATPUP13, AT4G21700, SAP, UPM1, AT2G18940, GRP23, NTT, PERK14, RLP55, AT2G36026, AT5G13900, AT1G78800, AT2G05500, GPX4, AT4G22235, CYCD3;1, SVR1, AT5G23610, AT3G23460,
PPD1, AT3G20850, COPT1, EMB3113, LPA66, AT5G05370, CYTC6A, AT5G19025, AT5G47490, AGP9, AT2G06040, FLA21, HCF136, AT2G24592, AT4G10440, TRZ3, AT5G02610, AT3G28720, CPK19, AT1G32190, AT3G24480, CB5LP, AT4G38405, BB, CYP705A13,
AT5G07170, FUS12, AT1G15270, AT5G03890, RPL12-C, AT2G25830, AT1G56100, AT3G49100, UGT76C2, AT5G11980, AT1G25570, AT4G24320, SEC1A, AT5G13090, AT1G76965, AT3G09060, AT2G37035, AT3G45673, SPI, CWLP, AT3G01170, MK, CBSX5, BPM2, AT1G35830,
REV7, AT2G33435, AT3G14750, AT3G04350, DET3, AT3G13980, AT1G75000, AT1G30475, RECA2, SHH2, AT4G39615, AT1G79950, AT1G20100, AT2G36835, AT3G06180, AT1G34110, XTH5, PP2-B8, AT2G30560, RHA2B, AT5G53020, AT3G53330, AT3G05700, AT4G34750, PDE331,
AT5G40847, AT1G78170, AT5G52500, AT2G16340, AT2G45020, TPPJ, AIL5, AT5G19810, AT4G34480, DAR2, CSR1, AT2G45685, AT5G52495, AT2G27130, AT2G35155, AT2G44360, SKIP3, AT5G34930, AT4G31210, AT2G08986, EXT4, AT4G11950, OVA4, AT2G36130, ABCI17,
AT3G43430, AT2G14288, AT2G46360, AT3G19320, AT3G08600, AT1G77640, PSP, UBP26, CDS4, EDD1, EMB2813, AT1G43245, AT5G28615, AT5G07760, GATA3, AT4G32460, AT3G24760, MIR171a, AT5G11325, AT5G42146
